Regulator: Sp3 (trans-acting transcription factor 3)
Species: Mus musculus
Database: RegNetwork

Targets (65):
- Gh (growth hormone)
- Pcyt1a (phosphate cytidylyltransferase 1, choline, alpha isoform)
- Tubb4b (tubulin, beta 4B class IVB)
- Cdkn1a (cyclin dependent kinase inhibitor 1A)
- Gcgr (glucagon receptor)
- Psap (prosaposin)
- Gpx4 (glutathione peroxidase 4)
- Gpd2 (glycerol phosphate dehydrogenase 2, mitochondrial)
- Tal1 (T cell acute lymphocytic leukemia 1)
- Ccl2 (C-C motif chemokine ligand 2)
- Acta2 (actin alpha 2, smooth muscle, aorta)
- Pou5f1 (POU domain, class 5, transcription factor 1)
- Rac2 (Rac family small GTPase 2)
- Col7a1 (collagen, type VII, alpha 1)
- Ren1 (renin 1 structural)
- Yy1 (YY1 transcription factor)
- Tgm1 (transglutaminase 1, K polypeptide)
- Ahrr (aryl-hydrocarbon receptor repressor)
- Ahr (aryl-hydrocarbon receptor)
- C1qtnf3 (C1q and tumor necrosis factor related protein 3)
- Rest (RE1-silencing transcription factor)
- Slc1a3 (solute carrier family 1 (glial high affinity glutamate transporter), member 3)
- Slc9a2 (solute carrier family 9 (sodium/hydrogen exchanger), member 2)
- Hdac2 (histone deacetylase 2)
- Met (met proto-oncogene, receptor tyrosine kinase)
- Klf4 (Kruppel-like transcription factor 4 (gut))
- Tbp (TATA box binding protein)
- Ces2c (carboxylesterase 2C)
- Cyp26a1 (cytochrome P450, family 26, subfamily a, polypeptide 1)
- Nr5a1 (nuclear receptor subfamily 5, group A, member 1)
- Ryr1 (ryanodine receptor 1, skeletal muscle)
- Naca (nascent polypeptide-associated complex alpha polypeptide)
- Mertk (MER proto-oncogene tyrosine kinase)
- Muc2 (mucin 2)
- Il10 (interleukin 10)
- Mmp28 (matrix metallopeptidase 28 (epilysin))
- Abcc1 (ATP-binding cassette, sub-family C member 1)
- Vegfa (vascular endothelial growth factor A)
- Bax (BCL2-associated X protein)
- G6pd2 (glucose-6-phosphate dehydrogenase 2)
- Reck (reversion-inducing-cysteine-rich protein with kazal motifs)
- Fbln1 (fibulin 1)
- Six5 (sine oculis-related homeobox 5)
- Sumo1 (small ubiquitin-like modifier 1)
- Hdac1 (histone deacetylase 1)
- Col1a2 (collagen, type I, alpha 2)
- Fas (Fas cell surface death receptor)
- Ucp2 (uncoupling protein 2 (mitochondrial, proton carrier))
- Mtch1 (mitochondrial carrier 1)
- Dck (deoxycytidine kinase)
- Csf1 (colony stimulating factor 1 (macrophage))
- Aebp1 (AE binding protein 1)
- Pdpn (podoplanin)
- Serpinh1 (serine (or cysteine) peptidase inhibitor, clade H, member 1)
- Ptger2 (prostaglandin E receptor 2 (subtype EP2))
- Tk1 (thymidine kinase 1)
- Sin3a (SIN3 transcription regulator family member A)
- Cdh5 (cadherin 5)
- Fgl2 (fibrinogen-like protein 2)
- Dnmt1 (DNA methyltransferase 1)
- Lama1 (laminin, alpha 1)
- Alox8 (arachidonate 8-lipoxygenase)
- Nkx3-1 (NK3 homeobox 1)
- Mmp9 (matrix metallopeptidase 9)
- Sp3 (trans-acting transcription factor 3)
